# carbohydrate transport

Organism: Saccharomyces cerevisiae S288C
Source: Gene Ontology annotations
Aspect: biological process
Evidence codes: IBA biological aspect of ancestor; IDA direct assay

The directed movement of carbohydrate into, out of or within a cell, or between cells, by means of some agent such as a transporter or pore. Carbohydrates are a group of organic compounds based of the general formula Cx(H2O)y.

Genes annotated directly (2):
- MPH3 (alpha-glucoside permease): involved in, IDA PMID:12210897; IBA
- MPH2 (alpha-glucoside permease): involved in, IDA PMID:12210897; IBA

Genes annotated directly: involved in, IBA (22):
HXT8 HXT13 HXT11 HXT4 RGT2 HXT16 YDL199C HXT3 HXT6 HXT7 HXT10 HXT1 MAL31 HXT5 HXT17 HXT15 GAL2 HXT9 SNF3 HXT2 HXT14 MAL11

Further genes annotated to more specific terms (12):
- MTH1 (Mth1p)
- ATH1 (alpha,alpha-trehalase ATH1)
- FPS1 (Fps1p)
- AQY3 (Aqy3p)
- HXK1 (hexokinase 1)
- GUP2 (putative O-acyltransferase)
- VPS73 (putative sugar transporter)
- HXK2 (hexokinase 2)
- VVS1 (Vvs1p)
- GUP1 (O-acyltransferase)
- GLK1 (glucokinase)
- STL1 (glucose-inactivated glycerol proton symporter STL1)

Identifier: GO:0008643
Parent terms: is a transport
Child terms with annotated genes: oligosaccharide transport (4); carbohydrate transmembrane transport (35)
